Relations of Homo sapiens PCTP in curated interaction databases, through Pathway Commons

PCTP interacts with ACOT13 (BioGRID) [PMID 17704541]; AGO2 (BioGRID) [PMID 29955039]; AGTRAP (IntAct/BioGRID) [PMID 25416956]; LMCD1 (BioGRID) [PMID 35831314]; PAX3 (BioGRID) [PMID 17704541]; RAB5A (BioGRID) [PMID 33961781]; RAD23B (BioGRID) [PMID 33961781]; RANGRF (BioGRID) [PMID 33961781]; RAP1A (BioGRID) [PMID 35831314]; TPPP (BioGRID) [PMID 33961781]; UBB (BioGRID) [PMID 33961781]; VAPA (IntAct/BioGRID) [PMID 28514442].